Disease: immunodeficiency 69
Species: Homo sapiens
Database: GenCC gene-disease validity submissions
Identifier: MONDO:0033541

Genes (1):
- IFNG (interferon gamma): limited (autosomal recessive, Ambry Genetics); limited (unknown, Labcorp Genetics (formerly Invitae)) PMID:32163377; moderate (autosomal recessive, PanelApp Australia) PMID:32163377 PMID:38363432; supportive (autosomal recessive, Orphanet) PMID:32163377
